Organism: Saccharomyces cerevisiae S288C
Source: Alliance of Genome Resources disease annotations
Evidence codes: IEA electronic annotation

Associated genes (1):
- NOP10 (snoRNP complex protein NOP10): implicated via orthology, IEA based on NOP10 (Hsa)

Disease: autosomal recessive dyskeratosis congenita 1
A dyskeratosis congenita that has material basis in an autosomal recessive mutation of the NOLA3 gene on chromosome 15q14.
Identifier: DOID:0070015
Synonyms: DKCB1
Parent terms: is a Autosomal Recessive Dyskeratosis Congenita
